GOCC_RNA_N6_METHYLADENOSINE_METHYLTRANSFERASE_COMPLEX
Mus musculus, MSigDB 2026.2.Mm, GO cellular component

RNA N6-methyladenosine methyltransferase complex

Exact source: GO:0036396

Members (11):
Cbll1, Mettl14, Mettl3, Mettl4, Mettl5, Rbm15, Rbm15b, Trmt112, Virma, Wtap, Zc3h13
